carbaryl
Homo sapiens, Probes & Drugs

Targets (9):
- ACE2 (angiotensin converting enzyme 2): biochemical pActivity 6.92
- ACHE (acetylcholinesterase (Yt blood group)): biochemical pActivity 6.7
- ALDH1A1 (aldehyde dehydrogenase 1 family member A1): biochemical pActivity 4.6
- AO-ACHE: biochemical pActivity 7.54
- FTL (ferritin light chain): biochemical pActivity 4.5
- GAA (alpha glucosidase): biochemical pActivity 4.45
- HSD17B10 (hydroxysteroid 17-beta dehydrogenase 10): biochemical pActivity 4.45
- PGR (progesterone receptor): biochemical pActivity 4.84
- PTGS1 (prostaglandin-endoperoxide synthase 1): biochemical pActivity 5.4
